CTTNBP2NL
Homo sapiens, Harmonizome dataset Pathway Commons Protein-Protein Interactions

CTTNBP2 N-terminal like.  (NCBI Entrez Gene Database, 55917)

Link: http://www.ncbi.nlm.nih.gov/gene/55917
Set type: interacting protein
Association: protein-protein associations from low-throughput or high-throughput protein-protein interaction data
Measurement: association by data aggregation

Genes (125):
ALDH18A1, PROSER2, ARB2A, AMBRA1, DYNLRB1, GLCCI1, DYNC2I1, BICD2, TLK1, DYNC1H1, FMNL1, TP53BP1, RCOR3, STRN4, MORC3, DCAF7, CCT5, CCT7, NIPSNAP1, AGGF1, PIGR, GPHN, LTF, CEP43, CIZ1,
TCP1, ACACA, SPAG5, TAOK1, DYNC1I2, DYNC2I2, NEK9, CTTNBP2, ZMYM2, CCT3, DEFA1, MAP4K4, PPP2CB, UBC, PPFIA2, KDM1A, ZMYM4, COL4A5, MTPAP, STK25, KANK2, PPP2R5D, KIAA1671, GCC2, PPME1,
CCT4, SIKE1, PBK, CCT2, HECTD1, PPP2R3B, APC, MASTL, FKBP15, ANKRD28, ZNF609, DYNC1LI1, PPP2R1B, PRKAR2A, PIP, PPP2CA, MOB4, CTNNB1, CREB3L2, CCT6A, CACYBP, HDAC6, PPP2R5A, PPP2R2A, TRPS1,
HMMR, STRN3, STRIP2, DYNC1LI2, HERC2, PPP2R2D, KANK1, SLMAP, DNAJA2, EML3, SACK1D, SKP1, PPFIA3, DYNLL2, ZMYM3, PPP2R5C, KEAP1, OFD1, FBXO38, RUVBL2, FLNC, CDK2, STK4, PPP2R5E, CCT6B,
HDAC2, STRN, DYNLL1, MPO, KNSTRN, ZRANB1, FGFR1OP2, PPP2R5B, IGBP1, STRIP1, GOLGA2, NACC1, FBXO30, PARVG, PPFIA1, RUFY3, PGAM5, RCOR1, PDCD10, TLK2, IFFO2, PPP2R1A, CCT8, STK24, STK3
